# GO0031435 mitogen activated protein kinase kinase kinase binding

Organism: Mus musculus
Source: miEAA, miRWalk GO mature

microRNAs (22):
- mmu-miR-106b-5p
- mmu-miR-124-3p
- mmu-miR-125b-5p
- mmu-miR-133a-3p
- mmu-miR-136-5p
- mmu-miR-146a-5p
- mmu-miR-149-5p
- mmu-miR-15a-5p
- mmu-miR-17-5p
- mmu-miR-181a-5p
- mmu-miR-1a-3p
- mmu-miR-20a-5p
- mmu-miR-24-3p
- mmu-miR-26a-5p
- mmu-miR-301b-3p
- mmu-miR-324-3p
- mmu-miR-340-5p
- mmu-miR-425-5p
- mmu-miR-758-3p
- mmu-miR-9-5p
- mmu-miR-92a-3p
- mmu-miR-93-5p
